Kennedy pathway from Sphingolipids
Homo sapiens, miEAA, miRPathDB WikiPathways mature

microRNAs (6):
hsa-miR-199b-3p, hsa-miR-3129-5p, hsa-miR-936, hsa-miR-125a-5p, hsa-miR-199a-3p, hsa-miR-222-5p
